Organism: Homo sapiens
Source: DISEASES (Jensen lab), knowledge channel; confidence from 1 to 5

Genes annotated directly: confidence 5, MedlinePlus (5):
- JAK2 (Janus kinase 2)
- CALR (calreticulin)
- TET2 (tet methylcytosine dioxygenase 2)
- MPL (MPL proto-oncogene, thrombopoietin receptor)
- THPO (thrombopoietin)

Term: ICD10:D473
